Organism: Bos taurus
Source: Gene Ontology annotations
Aspect: cellular component
Evidence codes: IBA biological aspect of ancestor; IEA electronic annotation

Genes annotated directly (1):
- TLR6 (toll like receptor 6): part of, IBA; IEA

GO term: Toll-like receptor 2-Toll-like receptor 6 protein complex
A heterodimeric protein complex containing Toll-like receptor 2 (TLR2) and Toll-like receptor 6 (TLR6).
Identifier: GO:0035355
Synonyms: TLR2-TLR6 protein complex; TLR2:TLR6 heterodimer; TLR6:TLR2 complex; toll-like receptor TLR6:TLR2 heterodimeric complex
Parent terms: is a plasma membrane signaling receptor complex
